# transforming growth factor beta receptor activity, type III (GO:0070123)

Organism: Homo sapiens
Source: miEAA, GO Annotations indirect mature

microRNAs (67):
hsa-let-7a-5p hsa-let-7b-5p hsa-let-7c-5p hsa-let-7d-5p hsa-let-7e-5p hsa-let-7f-5p hsa-let-7g-5p hsa-let-7i-5p hsa-miR-101-3p hsa-miR-103a-3p hsa-miR-107 hsa-miR-1238-3p hsa-miR-128-3p hsa-miR-130b-5p hsa-miR-136-3p hsa-miR-144-3p hsa-miR-15a-5p hsa-miR-15b-5p hsa-miR-16-5p hsa-miR-181a-5p hsa-miR-186-5p hsa-miR-193b-3p hsa-miR-195-5p hsa-miR-196a-5p hsa-miR-196b-5p
hsa-miR-202-3p hsa-miR-21-5p hsa-miR-216a-3p hsa-miR-218-5p hsa-miR-27a-3p hsa-miR-27b-3p hsa-miR-3183 hsa-miR-330-3p hsa-miR-3681-3p hsa-miR-369-5p hsa-miR-3690 hsa-miR-382-3p hsa-miR-424-5p hsa-miR-4310 hsa-miR-4458 hsa-miR-4500 hsa-miR-4638-3p hsa-miR-4723-3p hsa-miR-4753-3p hsa-miR-497-5p hsa-miR-513a-5p hsa-miR-541-5p hsa-miR-548ae-3p hsa-miR-548ah-3p hsa-miR-548aj-3p
hsa-miR-548am-3p hsa-miR-548aq-3p hsa-miR-548j-3p hsa-miR-548x-3p hsa-miR-582-5p hsa-miR-670-3p hsa-miR-6715a-3p hsa-miR-6769b-3p hsa-miR-6780a-3p hsa-miR-6817-3p hsa-miR-6838-5p hsa-miR-6873-3p hsa-miR-6881-3p hsa-miR-7110-3p hsa-miR-7111-3p hsa-miR-7157-5p hsa-miR-98-5p
